Organism: Homo sapiens
Source: Harmonizome dataset GO Biological Process Annotations 2015
Set type: biological process

Genes (11):
ABCG5 ABCG8 APOA2 APOC1 APOC2 APOC3 EGF NFKB1 PLA2G10 SHH SREBF2

Gene list: negative regulation of sterol transport
Any process that stops, prevents, or reduces the frequency, rate or extent of the directed movement of sterols into, out of or within a cell, or between cells, by means of some agent such as a transporter or pore. (Gene Ontology, GO_0032372)
Link: http://amigo.geneontology.org/amigo/term/GO:0032372
